intestinal bulb
Danio rerio, FishEnrichr library Phenotype GeneRIF Predicted zscore

Set type: genes predicted for the term from their co-expression with genes already linked to it

Genes (79):
rbp4, mttp, gpx4a, gamt, sdc2, agt, slc3a2a, sod1, pcsk5a, gfi1aa, kremen1, esr2b, tmc2a, otol1a, myo1b, gdf6a, rdh1, mif, fgf19, gata6, osbpl2b, pdx1, cyp27b1, shbg, cd36,
dio2, gatm, foxa3, hamp, dio1, fgf10b, st3gal7, park7, soat2, ihha, leg1.2, cldn15lb, cyp3a65, met, apoc1, fev, pax2a, leg1.1, tm4sf4, fabp1b.1, anxa4, cdo1, bmp2a, ttpa, f10,
slc34a2a, tm4sf5, myo6b, bhlha15, cobl, slc17a8, cat, pllp, slco1d1, ak2, eepd1, tmc1, foxa2, s100s, cdx1a, cd164, hnf1ba, igf1, rpl22, rbm24a, kcng4b, six1b, slc2a2, atoh1a, hsd17b4,
mnx1, angptl6, nherf1a, dhrs9
